Organism: Xenopus laevis
Source: Gene Ontology annotations
Aspect: molecular function
Evidence codes: IEA electronic annotation

Genes annotated directly (3):
- pisd.L: enables, IEA
- pisd.S: enables, IEA
- pisdl.L: enables, IEA

GO term: phosphatidylserine decarboxylase activity
Catalysis of the reaction: H+ + phosphatidyl-L-serine = CO2 + phosphatidylethanolamine.
Identifier: GO:0004609
Parent terms: is a carboxy-lyase activity
